microRNA set: dUMP biosynthetic process (GO:0006226)
Species: Mus musculus
Database: miEAA, GO Annotations indirect mature

microRNAs (1):
mmu-miR-3470a
